Organism: Homo sapiens
Source: Gene Ontology annotations
Aspect: biological process
Evidence codes: IBA biological aspect of ancestor; IDA direct assay; IEA electronic annotation; IMP mutant phenotype

Genes annotated directly (2):
- ALDH3A2 (aldehyde dehydrogenase 3 family member A2): involved in, IMP PMID:15110319; IEA
- PECR (peroxisomal trans-2-enoyl-CoA reductase): involved in, IDA PMID:16546181; IBA

GO term: phytol metabolic process
The chemical reactions and pathways involving phytol, (2E,7R,11R)-3,7,11,15-tetramethylhexadec-2-en-1-ol.
Identifier: GO:0033306
Synonyms: phytol metabolism
Parent terms: is a diterpenoid metabolic process; is a primary alcohol metabolic process; is a fatty alcohol metabolic process
